Signature: Breast_Grinchuk10_11genes_KolmogorovSmirnovTestUppsala
Species: Homo sapiens
Database: GeneSigDB
Description: Supplementary Table S1b. P values of Kolmogorov-Smirnov test of Normality in the Uppsala cohort for 5 genes in SFGM group (SFGM matrix) and 6 \neighbouring\" genes (NM - \"neighbours\" matrix)."
Tissue: Breast
Study organism: Human
Platform: Affymetrix human genome U133 (HG-U133A and HG-133B)
Source paper: PMID 20158880, ST-b1

Genes (10):
TMEM97, SLC13A2, VMA12, AC002094.1, FOXN1, IFT20, SARM1, POLDIP2, VTN, TNFAIP1
